# Capillary hemangioblastoma

Organism: Homo sapiens
Source: Enrichr library Rare Diseases GeneRIF ARCHS4 Predictions
Set type: genes associated with a disease
Resource: https://www.ncbi.nlm.nih.gov/gene/about-generif

Genes (200):
LYVE1 TMEM37 SLIT3 APOC3 VEGFA ADGRF5 STAT3 ANO6 ALAD CFI SLCO2A1 RASSF2 AGER AKAP13 ADGRL4 LGALS12 TMEM100 SEC14L1 PCDHGC3 STOM C4A GPD1 ABCA8 FZD4 SERPINF1
TMBIM1 SELENOP SCP2 HPX CDC42EP4 FMOD SERPINA5 SEC16B AOC3 ESAM MGLL ABLIM3 SLC17A3 TGFBR2 ACSS3 ACOX2 ECM2 PXDC1 CRYL1 HMGCS2 FBXL5 SFTPB DLL4 C1QTNF5 ACAD11
COXFA4L2 RHOB AQP1 COL4A2 NID1 ATP2B4 GLYAT ITGA9 NEDD9 CD93 CYBRD1 PCSK6 SERPING1 CEBPD SLC34A2 MATN2 PRKAR1A TMT1A C1R PLPP3 APOC1 ARMCX3 CSGALNACT1 RAB31 RARRES2
FMO5 TNXB CALCOCO1 ATP13A4 NPNT C1QTNF1 ACSM2A FOSL2 PBLD CPQ SCARB2 RBP4 SPARC SERINC1 ECHDC2 GASK1B LRRC32 ALDH6A1 LANCL2 ITM2B SLC40A1 HGD H6PD C1RL PLXDC2
FIBIN EPAS1 FMO2 ABCA1 TNS1 NAT8 MMD CHRDL1 ALDH1L1 KCNJ16 AKAP19 HNMT PTGS1 SECISBP2L GSTA1 NFIX SLC28A1 LRP1 BHMT2 MAOA CLEC3B EPHX1 PRKAR2B SFTPA2 DIPK2B
PTPRM ABCC6 PCK1 GJA4 ECE1 ACVRL1 NOTCH4 C4B LIMS1 MAOB PTPRB PROS1 TGOLN2 RAMP2 COL15A1 IL1R1 ACSM2B MINDY1 TACC1 ASAH1 IL6ST SEPTIN2 PMP22 SASH1 LAMA4
LAMB2 SOD3 TMEM140 GSN VWF C2 RHOU CFH MFAP4 GATM CUBN AQP4 PLA2G12B RAMP3 SELP ANGPTL2 JCAD IGFBP7 LEPROT C3 GNS SNX33 HTRA1 ADH1B TNS2
PECAM1 NCOA4 AEBP1 PLAC9 C1S KLF9 NUCB1 TMEM176A KNG1 PCDHGB7 FAXDC2 ALDH2 UGT2B7 FGG GPX3 SMOC2 PRELP SLC47A1 CDH16 CHI3L1 SEMA3G HPN A2M QKI PDGFRB
